SNAPC5
Homo sapiens, miEAA, NPInter mature

microRNAs (15):
- hsa-miR-181c-3p
- hsa-miR-544b
- hsa-miR-1290
- hsa-miR-374a-3p
- hsa-miR-1206
- hsa-miR-760
- hsa-miR-1322
- hsa-miR-657
- hsa-miR-335-3p
- hsa-miR-4311
- hsa-miR-1205
- hsa-miR-1224-3p
- hsa-miR-140-3p
- hsa-miR-4303
- hsa-miR-3140-3p
